Transcription factor: ZNF718 (zinc finger protein 718)
Species: Homo sapiens
Database: ChEA3 tissue library, fibroblast
Content: genes co-expressed with the factor in samples of this tissue

Co-expressed genes (300):
MSH6, MSH2, RP11-137D19.1, ZNF738, RP11-384B12.2, RP11-526K21.2, RP11-587P21.1, RP3-481F12.1, RP11-221H10.1, ZNF730, ZNF714, MTND5P24, RP11-74D7.1, ESCO2, CSTF1, CYB5R5, RP11-686D22.7, RPL39P40, HMGN2P34, PPM1B, RP13-685P2.8, USP37, RP11-73B8.2, C18orf54, NUP155,
ZFP30, POMGNT2, AACSP1, ZNF479, SFTA3, RP11-291O7.1, CASP9, ZNF43, KNTC1, BNIP3P30, ZNF525, RNMT, MRPS9, HELLS, ZNF699, RP11-404K5.1, RP11-145A3.4, SLC9A3P2, OR7E19P, LARS1, POLE3, CTD-2033A16.2, H1-4, H1-3, LRPPRC,
RP11-852E15.1, ZNF492, SHPRH, DHRS2, ZNF7, ZNF723, RP11-255H23.2, TGM3, MEIOB, H1-2, NUP58, ZNF679, SLMAP, H2BC18, ZNF676, GS1-115M3.4, CTD-2561J22.2, ARGFXP2, SP4, ZNF850, ERV3-1, TTK, ZNF733P, H2BC8, PSIP1,
RBM27, BNIP3P35, OR7H1P, ZNF121, LRP5L, LARP4B, VN1R88P, RP11-707G14.8, H2BC9, FTCD, KCNJ14, SKP2, OR2B2, H1-5, LIFR, NDUFB4P1, RIF1, DEK, ZNF841, RPL27P12, ICE1, HLTF, WNK4, NUCKS1, MPP7,
NANP, ZNF354C, FANCF, SALL3, DIDO1, SNRPGP17, ZNF681, DNAH11, ATAD2B, RP11-58A11.2, STK3, FOXN2, ZNF849P, ZNF727, RP11-123K3.4, RP11-63E16.1, WNK3, RPL23AP16, CYB5AP4, FRG2EP, ZNF729, TFAM, HAUS6, FIGNL1, H2AC13,
ZNF559-ZNF177, SMG1P1, CDCA7L, SYNE2, GDAP1L1, FAM169A, NUP43, TET1, ZNF433, CCDC144NL, ANAPC1, CPLANE1, BPTF, BLM, CNN3P1, HMGCS1, TEX19, MRGBP, TMED8, OR2L13, BNIP3P31, H2AC19, MCM3, DCP2, TMPO,
RP11-866E20.1, PRR14L, ZIK1, RPS3AP24, ZNF431, CCDC150, HMGN2P9, ALG1L3P, PANK3, PAWR, MIMS1, DYRK1A, GTPBP4, KLHL23, SET, RPL23AP4, MARK2P11, POLA1, CTD-2320J21.1, ZNF98, PCLO, H2AC11, MPHOSPH9, NKX2-1, EDRF1,
CBX5, SH3GL3, XRCC5, ZNF93, ZNF736, EXOSC2, RP11-157L10.1, GRID2IP, ZNF607, LLGL2, CACNA1B, GID8, NASP, SMC2, AC004004.2, ATCAY, CDCA7, CCDC77, STRBP, ZNF37BP, CSE1L, CCNF, TICRR, COX11P1, NPM1,
NANOG, H2BC5, RP11-686G8.1, CENPF, TMEM97, CTD-2583A14.11, AASS, WDR76, FZD3, ZNF678, KCNG3, RPL21P10, MCM2, RP3-486D24.1, ZNF519, ADGRV1, RP11-927P21.12, NUP205, TRIM71, PIGC, CECR2, WDHD1, TUBB8P4, SMG1P3, ARHGAP8,
RAD51AP1, CEP192, AC007040.11, PASK, DNA2, SLC35B1, XRCC2, SMG1, MDN1, RPL39L, GRK3, SMCHD1, CXADR, G3BP1, POLR3G, BRWD1, FDFT1, TMCO4, C2orf69, SEC14L1P1, PRELID3B, LTN1, ZNF542P, SNRPCP11, KNOP1,
BARD1, SUPT16H, RBL1, PALS2, RAB3IP, LMNB1, LRATD2, CCT6A, GPBP1, H3C7, MPHOSPH10, ZNF695, FHIP1A, TOPBP1, VASH2, TPD52, ALMS1, TGS1, SRIP2, CCT5, SLF2, H3C8, C1QL4, DTL, UBTFL3,
LIN28A, ZFP82, MCM5, H2AZ2, RESF1, GCNT2, SALL4, H3C10, HMGN2P35, PPAT, DNAJC9, WDR74, IGF2BP1, RP1-223D17.1, MED12L, DDX18, RP11-1085N6.1, UBN2, TTI1, EZH2P1, CENPI, ZNF496, ZNF788P, MAPK9, ATF7IP
